Parkinson's disease 14
Homo sapiens, Alliance of Genome Resources disease annotations

A late-onset Parkinson disease that has material basis in homozygous mutation in the PLA2G6 gene on chromosome 22q13.

Identifier: DOID:0060900
Synonyms: autosomal recessive Parkinson's disease 14; autosomal recessive Parkinson disease 14; PARK14
Parent terms: is a autosomal recessive disease; is a late onset Parkinson's disease; is a dystonia
Evidence codes: IAGP association of genotype and phenotype; IEA electronic annotation

Associated genes (1):
- PLA2G6 (phospholipase A2 group VI): implicated, IAGP | implicated via orthology, IEA based on Pla2g6 (Mmu), iPLA2-VIA (Dme)
